Organism: Mus musculus
Source: DoRothEA
Confidence scale: A (highest, curated) to E (lowest, predicted from motifs or co-expression)

Confidence B, negative mode of regulation (1):
- Il27 (interleukin 27)

Confidence B, positive mode of regulation (13):
Adar Ifit3 Ifit3b Irf7 Isg15 Ksr1 Mx1 Mx2 Oas2 Oas3 Pml Rsad2 Samd9l

Transcription factor: Irf9 (interferon regulatory factor 9)
